Organism: Homo sapiens
Source: Alliance of Genome Resources disease annotations
Evidence codes: IAGP association of genotype and phenotype

Associated genes (2):
- L2HGDH (L-2-hydroxyglutarate dehydrogenase): implicated, IAGP PMID:26208971
- SLC25A1 (solute carrier family 25 member 1): implicated, IAGP PMID:23561848

Further genes annotated to more specific terms (3):
D2HGDH, IDH1, IDH2

Disease: 2-hydroxyglutaric aciduria
An amino acid metabolic disorder that is an autosomal recessive neurometabolic disorder characterized by the significant elevation of urinary levels of hydroxyglutaric acid causing progressive brain damage.
Identifier: DOID:0050573
Synonyms: 2-Hga; 2-hydroxyglutaricaciduria
Parent terms: is a Metabolic Brain Diseases, Inborn; is a amino acid metabolic disorder
Child terms with annotated genes: L-2-hydroxyglutaric aciduria (1); D-2-hydroxyglutaric aciduria (3); combined D-2- and L-2-hydroxyglutaric aciduria (1)
